Set: PMC2579334__F3
Species: Homo sapiens
Database: Harmonizome dataset PFOCR Pathway Figure Associations 2023
Description: Dysregulation of Mitochondrial Dynamics and the Muscle Transcriptome in ICU Patients Suffering from Sepsis Induced Multiple Organ Failure (Pathway Figure Optical Character Recognition, )
Study: PMC2579334
Link: https://pfocr.wikipathways.org/figures/PMC2579334__F3.html
Set type: pathway

Genes (10):
BAD, GRB10, FYN, VAMP2, PTEN, IRS1, CRK, PDE3B, PDK1, GRB2
